Low compliance bladder
Homo sapiens, Enrichr library Jensen DISEASES

Set type: genes associated with a disease
Resource: http://diseases.jensenlab.org/

Genes (10):
- ALPP (alkaline phosphatase, placental)
- BCL2L10 (BCL2 like 10)
- FAAH (fatty acid amide hydrolase)
- LINC-PINT (long independently transcribed non-coding RNA, p53 induced transcript)
- MEOX2 (mesenchyme homeobox 2)
- P2RX1 (purinergic receptor P2X 1)
- P2RX2 (purinergic receptor P2X 2)
- P2RX3 (purinergic receptor P2X 3)
- PDE7A (phosphodiesterase 7A)
- TRIM25 (tripartite motif containing 25)
